Disease: pulpitis
Species: Danio rerio
Database: Alliance of Genome Resources disease annotations
Description: A dental pulp disease characterized by inflammation.
Identifier: DOID:11121
Synonyms: endodontic inflammation; endodontic inflammations; pulpitides
Parent terms: is a dental pulp disease
Evidence codes: IEA electronic annotation

Associated genes (2):
- ifng1 (interferon gamma 1): marker via orthology, IEA based on Ifng (Rno)
- tlr4ba (toll-like receptor 4b, duplicate a): marker via orthology, IEA based on Tlr4 (Rno)
